# Wieacker-Wolff syndrome

Organism: Caenorhabditis elegans
Source: Alliance of Genome Resources disease annotations
Evidence codes: IEA electronic annotation

A syndromic X-linked intellectual disability characterized by severe intellectual deficit, microcephaly, exotropia, distal muscle wasting and low digital arches that has material basis in variation in chromosomal region Xq13-q22.

Associated genes (2):
- vab-23 (C4H2-type domain-containing protein): implicated via orthology, IEA based on ZC4H2 (Hsa)
- ZK930.2 (C4H2-type domain-containing protein): implicated via orthology, IEA based on ZC4H2 (Hsa)

Identifier: DOID:0060815
Synonyms: contractures of feet, muscle atrophy, and oculomotor apraxia; MCS; Miles-Carpenter syndrome; Miles-Carpenter X-linked mental retardation syndrome; MRXS4; oculomotor apraxia, with congenital contractures and muscle atrophy
Parent terms: is a apraxia; is a syndromic X-linked intellectual disability; is a X-linked recessive disease; is a syndrome; is a ophthalmoplegia; is a muscular atrophy; is a Contracture
